mucinous adenocarcinoma
Homo sapiens, Alliance of Genome Resources disease annotations

An adenocarcinoma that derives from epithelial cells originating in glandular tissue, which produce mucin.

Identifier: DOID:3030
Synonyms: Colloid Carcinoma; colloid carcinomas; Mucinous Adenocarcinomas; Mucinous Carcinoma; mucinous carcinomas; mucin-producing adenocarcinoma
Parent terms: is a adenocarcinoma; is a Cystic, Mucinous, and Serous Neoplasms
Child terms with annotated genes: cervical mucinous adenocarcinoma (1)
Evidence codes: IDA direct assay; IEP expression pattern

Associated genes (6):
- MUC6 (mucin 6, oligomeric mucus/gel-forming (gene/pseudogene)): marker, IEP PMID:15998373
- MUC2 (mucin 2, oligomeric mucus/gel-forming): marker, IEP PMID:12717243; IEP PMID:19954814; IEP PMID:15048136; 1 more
- MUC1 (mucin 1, cell surface associated): implicated, IDA PMID:20357691
- MUC5AC (mucin 5AC, oligomeric mucus/gel-forming): marker, IEP PMID:10227724; IEP PMID:19954814; IEP PMID:17708554
- ZFHX3 (zinc finger homeobox 3): marker, IEP PMID:28713972
- MUC4 (mucin 4, cell surface associated): marker, IEP PMID:17079945

Further genes annotated to more specific terms (1):
STK11
